Organism: Mus musculus
Source: Mouse Genome Informatics, Mammalian Phenotype annotations of single-gene genotypes

Genes whose perturbation gives this phenotype (9):
- Aqp5 (aquaporin 5): Aqp5<em1Cya>/Aqp5<em1Cya> PMID:33013441
- Ccl21a (C-C motif chemokine ligand 21 (serine)): plt/plt PMID:16473829
- Ccr7 (C-C motif chemokine receptor 7): Ccr7<tm1Rfor>/Ccr7<tm1Rfor> PMID:16473829
- Cftr (CF transmembrane conductance regulator): Cftr<tm1Cam>/Cftr<tm1Cam> PMID:7685652
- Foxc1 (forkhead box C1): Foxc1<tm1Blh>/Foxc1<tm1Blh> PMID:16470615
- Id3 (inhibitor of DNA binding 3): Id3<tm1Zhu>/Id3<tm1Zhu> PMID:15485632
- Pax6 (paired box 6): Pax6<tm1.1Xzh>/Pax6<tm1.1Xzh> PMID:22240097
- Prlr (prolactin receptor): Prlr<tm1Cnp>/Prlr<tm1Cnp> PMID:11133844
- Sirt1 (sirtuin 1): Sirt1<tm1Mcby>/Sirt1<tm1Mcby> PMID:28273169; Sirt1<tm2.1Mcby>/Sirt1<tm2.1Mcby> PMID:28273169; Sirt1<tm3.1Mcby>/Sirt1<tm3.1Mcby> PMID:28273169

Further genes annotated to more specific terms (12):
E2f1 Fas Fgf10 Fgfr2 Fign Ncdn Ndst1 Otx1 Pitx3 Six1 Trp63 Vsx2

Phenotype: abnormal lacrimal gland morphology
any structural anomaly of the glands that secrete tears
Identifier: MP:0001346
Synonyms: abnormal lachrymal glands morphology
Parent terms: is a abnormal lacrimal apparatus morphology; is a abnormal exocrine gland morphology
Child terms with annotated genes: absent lacrimal glands (6); abnormal lacrimal gland development (2); abnormal exorbital lacrimal gland morphology (3); abnormal intraorbital lacrimal gland morphology (1); enlarged lacrimal gland (3); lacrimal gland atrophy (2)
